Relations of Homo sapiens PFDN4 in curated interaction databases, through Pathway Commons

PFDN4 interacts with ABL1 (BioGRID) [PMID 22939629]; ACAT2 (BioGRID) [PMID 26344197]; ACTB (HPRD) [PMID 12456645, 14634002]; ACTC1 (BioGRID) [PMID 30890647]; ALDH1B1 (BioGRID) [PMID 31536960]; ALDH2 (BioGRID) [PMID 31536960]; ALK (IntAct/BioGRID) [PMID 35384245]; ARHGAP32 (BioGRID) [PMID 33961781]; ATF2 (IntAct/BioGRID) [PMID 28514442]; B9D1 (IntAct/BioGRID) [PMID 26638075]; BANP (IntAct/BioGRID) [PMID 28514442]; BTRC (BioGRID) [PMID 25900982]; CCT3 (BioGRID) [PMID 24981860]; CCT4 (BioGRID) [PMID 24981860]; CCT7 (BioGRID) [PMID 24981860]; CCT8 (BioGRID) [PMID 24981860]; CDC73 (BioGRID) [PMID 24981860]; CDKN2A (IntAct) [PMID 34591642]; CENPJ (IntAct/BioGRID) [PMID 26638075]; CHAF1B (IntAct/BioGRID) [PMID 27705803]; COMMD4 (BioGRID) [PMID 26344197]; CREB1 (IntAct/BioGRID) [PMID 28514442]; CTU2 (IntAct/BioGRID) [PMID 28514442, 33961781]; DCAF12 (BioGRID) [PMID 37689310]; DCAF5 (IntAct/BioGRID) [PMID 26186194, 28514442, 33961781].
PFDN4 interacts with DCAF6 (BioGRID) [PMID 37689310]; DCAF7 (IntAct/BioGRID) [PMID 27705803, 35016035, 37689310]; DDB2 (IntAct/BioGRID) [PMID 26186194, 28514442, 33961781]; DEFB123 (BioGRID) [PMID 33961781]; DIABLO (BioGRID) [PMID 31536960]; DUSP19 (BioGRID) [PMID 27432908]; DUSP9 (BioGRID) [PMID 27432908, 28675297]; DYNC1I1 (BioGRID) [PMID 28718761]; DYNC1I2 (BioGRID) [PMID 28718761]; EEF1AKMT3 (BioGRID) [PMID 23349634]; EIF1B (IntAct) [PMID 17353931]; EIF6 (BioGRID) [PMID 26344197]; ELK3 (IntAct/BioGRID) [PMID 35140242]; ERBB3 (IntAct/BioGRID) [PMID 31980649]; ERCC8 (IntAct/BioGRID) [PMID 28514442, 29531219, 33961781]; FBXO28 (IntAct/BioGRID) [PMID 28514442, 33961781]; FBXW11 (BioGRID) [PMID 25332235, 25515538]; FLNA (BioGRID) [PMID 26344197]; FOXI1 (IntAct/BioGRID) [PMID 35140242]; FZR1 (BioGRID) [PMID 33306668]; G3BP1 (BioGRID) [PMID 26777405]; GFPT1 (BioGRID) [PMID 26344197]; GLI3 (IntAct/BioGRID) [PMID 35140242]; GNB2 (IntAct/BioGRID) [PMID 28514442, 33961781, 37689310]; GOLPH3 (BioGRID) [PMID 26344197].
PFDN4 interacts with GRPEL1 (BioGRID) [PMID 31536960]; HDAC1 (IntAct/BioGRID) [PMID 31980649]; HERC2 (IntAct) [PMID 29426014]; IARS2 (BioGRID) [PMID 31536960]; KATNA1 (IntAct/BioGRID) [PMID 28514442, 33961781]; KATNB1 (IntAct/BioGRID) [PMID 28514442, 33961781, 37689310]; KLF6 (IntAct/BioGRID) [PMID 35140242]; KRTAP13-3 (BioGRID) [PMID 33961781]; MAP3K3 (IntAct) [PMID 14743216]; MAPK7 (IntAct/BioGRID) [PMID 23602568, 31980649, 32707033]; MIOS (IntAct/BioGRID) [PMID 28514442, 33961781]; MSH2 (BioGRID) [PMID 26344197]; MTFR1L (IntAct/BioGRID) [PMID 28514442, 33961781]; MYC (IntAct/BioGRID) [PMID 35140242]; NEDD1 (IntAct/BioGRID) [PMID 28514442, 33961781]; NEK10 (IntAct/BioGRID) [PMID 32707033]; NUP50 (BioGRID) [PMID 26344197]; OTULIN (BioGRID) [PMID 37589075]; PAFAH2 (BioGRID) [PMID 31536960]; PCGF3 (IntAct/BioGRID) [PMID 27705803]; PDRG1 (IntAct/BioGRID) [PMID 22939629, 28514442, 33961781]; PFDN1 (IntAct/BioGRID/HPRD) [PMID 14634002, 22939629, 24981860, 26344197, 28514442, 33961781]; PFDN2 (IntAct/BioGRID/HPRD) [PMID 14634002, 22863883, 22939629, 24981860, 26344197, 28514442 and 1 more]; PFDN5 (IntAct/BioGRID/HPRD) [PMID 14634002, 22939629, 24981860, 26344197, 28514442, 33961781]; PFDN6 (IntAct/BioGRID/HPRD) [PMID 14634002, 22939629, 24981860, 26344197, 28514442, 33961781 and 1 more].
PFDN4 interacts with PHF5A (BioGRID) [PMID 24981860]; PIK3R4 (IntAct/BioGRID) [PMID 32707033]; POC1A (IntAct/BioGRID) [PMID 26638075]; POC1B (IntAct/BioGRID) [PMID 26638075]; PPM1G (BioGRID) [PMID 26344197]; PRDM1 (IntAct/BioGRID) [PMID 35140242]; PRKAG3 (IntAct/BioGRID) [PMID 32707033]; PRPF4 (IntAct/BioGRID) [PMID 19615732]; PTPN21 (IntAct/BioGRID) [PMID 27880917]; PUS1 (BioGRID) [PMID 26344197]; RAN (BioGRID) [PMID 22863883]; RC3H2 (IntAct/BioGRID) [PMID 28514442, 30209976, 33961781]; RFPL3 (IntAct/BioGRID) [PMID 32296183]; RPUSD2 (IntAct/BioGRID) [PMID 28514442, 33961781]; SAMM50 (BioGRID) [PMID 32877691]; SCLT1 (IntAct/BioGRID) [PMID 26638075]; SIL1 (BioGRID) [PMID 26344197]; SKIC2 (BioGRID) [PMID 24981860]; SKIC3 (BioGRID) [PMID 24981860]; SKIC8 (IntAct/BioGRID) [PMID 24981860, 33961781]; SLMAP (BioGRID) [PMID 26344197]; SOCS6 (BioGRID) [PMID 28883622]; SORD (BioGRID) [PMID 22939629]; SPATA2 (IntAct/BioGRID) [PMID 19615732]; SPIN2B (IntAct/BioGRID) [PMID 28514442, 33961781].
PFDN4 interacts with SPIN3 (IntAct/BioGRID) [PMID 28514442, 33961781]; STIL (IntAct/BioGRID) [PMID 26638075]; SUPT6H (BioGRID) [PMID 33961781]; TANK (IntAct/BioGRID) [PMID 30561431]; TNIP2 (BioGRID) [PMID 27609421]; TRAF7 (IntAct/BioGRID) [PMID 28514442, 33961781]; TRIM67 (BioGRID) [PMID 36215168]; TTC33 (BioGRID) [PMID 24981860]; TUBA1A (IntAct/BioGRID) [PMID 29568061]; TUBA1B (BioGRID) [PMID 35271311]; TUBA3E (IntAct/BioGRID) [PMID 20360068]; TUBA4A (HPRD) [PMID 14634002]; TUBB (HPRD) [PMID 14634002]; TUBB4B (BioGRID) [PMID 35271311]; UBA1 (BioGRID) [PMID 31536960]; UBB (IntAct/BioGRID) [PMID 28514442, 33961781]; UHMK1 (IntAct/BioGRID) [PMID 32707033]; URI1 (BioGRID) [PMID 33961781]; UXT (BioGRID) [PMID 14615539]; VBP1 (IntAct/BioGRID/HPRD) [PMID 14634002, 22863883, 22939629, 24981860, 25416956, 26344197 and 6 more]; VHL (BioGRID) [PMID 33137104]; WDR5 (BioGRID) [PMID 37689310]; WDR86 (IntAct/BioGRID) [PMID 28514442]; WDTC1 (BioGRID) [PMID 37689310]; YWHAE (BioGRID) [PMID 31536960].
PFDN4 interacts with ZBTB33 (IntAct/BioGRID) [PMID 28514442]; ZZZ3 (IntAct/BioGRID) [PMID 28514442, 33961781].
PFDN4 is in a complex with PFDN1 (IntAct/CORUM) [PMID 12456645, 14634002, 14681455, 31738558, 32699605]; PFDN2 (IntAct/CORUM) [PMID 12456645, 14634002, 14681455, 31738558, 32699605]; PFDN5 (IntAct/CORUM) [PMID 12456645, 14634002, 14681455, 31738558, 32699605]; PFDN6 (IntAct/CORUM) [PMID 12456645, 14634002, 14681455, 31738558, 32699605]; VBP1 (IntAct/CORUM) [PMID 12456645, 14634002, 14681455, 31738558, 32699605].